Organism: Homo sapiens
Source: Harmonizome dataset GeneRIF Biological Term Annotations
Set type: biological term
Association: gene-biological term associations from literature-supported statements describing functions of genes
Measurement: association by literature curation

Genes (23):
FGFR2, CHUK, TACSTD2, ARL6IP1, S100A8, SORBS2, SFRP2, IL4, RELA, CDH1, MAPK14, BECN1, FGF7, EGFR, S100A9, API5, MMP9, NOTCH1, SFRP1, TGFB1, DEK, SERPINB2, SERPINB3

Set: caski
